ZNF580 (zinc finger protein 580)
Homo sapiens, ChEA3 tissue library, urinary

Content: genes co-expressed with the factor in samples of this tissue

Co-expressed genes (300):
ZNF579, SDR39U1, ZNF358, BTBD2, CRTC1, RING1, MVB12A, FIZ1, RFNG, USF2, MLLT1, MED16, INTS15, MED25, CTXN1, RAB11B, TRIR, PIAS4, RNF208, PCED1A, TAF6L, YJU2B, IRF2BP1, PTMS, SNRNP70,
TMEM259, TBKBP1, MAP2K2, H1-10, TCEA2, GSK3A, FOXP4, GTPBP6, PRAF2, PTOV1, MAP2K7, OTUD5, GDI1, SPPL2B, SSBP4, DXO, PTDSS2, DHPS, PIGQ, CCDC106, B3GAT3, SOX12, SELENOO, ARHGAP39, BRAT1,
ZNF865, FBRSL1, ZNF784, WASHC1, PRR14, RHOT2, XAB2, STX10, QTRT1, PRDX2, SF1, PRR36, DYNC2I2, ATG4B, EIF3G, ENKD1, GLI4, TMUB1, ATG4D, PCGF2, CLASRP, CHLSN, BICRA, MCRIP1, SPSB3,
ARAF, HMG20B, INO80E, MAMSTR, MYPOP, ZNF837, HSPBP1, ZNF444, ATP5F1D, SART1, GPR137, UCKL1, MRPL38, INAFM1, RFX1, PNKP, RTL8A, NAT14, ERF, MEPCE, SF3A2, ZNF428, GET4, TAF1C, UNK,
RTL8C, NFKBIL1, TMEM161A, MTA1, MEN1, MEF2B, UBALD1, MRPL41, CSNK1G2, RPS15, RBM10, ISYNA1, UBXN11, DCAF15, RNASEH2C, GPS1, ATN1, NT5C, NDUFA11, RCE1, GNL1, HEXD, NUDT16L1, USP20, NRTN,
ZDHHC8, NSUN5P2, PIK3R2, AKT1S1, KPTN, RPL28, ZNF467, CAMSAP3, ATP13A1, SLC29A2, SLC25A6, PRKCSH, RXRB, PCSK4, STRN4, REXO1, SGTA, AKAP8L, CDK11B, MLF2, PRKAR1B, MLST8, PRR22, FZR1, MAF1,
SIRT6, KLC2, LMF2, AGPAT1, KAT2A, PPP1R12C, IRF3, PICK1, ANTKMT, BSG, POLR2E, CENPT, NDUFS8, SH2B1, NRGN, SIX5, METTL26, MZT2B, BAG6, MTG1, TUSC1, ABHD17A, LRCH4, PPDPF, NPRL3,
FAAP100, ELP5, ZFPM1, CEP131, GNA11, SRRT, TMEM160, POLRMT, ADAMTS13, PQBP1, FBXL15, VPS28, WDR18, TP53I13, RANBP3, MOSPD3, EBF4, ZNF503, HOXC4, TMEM175, PELP1, RHPN1, ARF5, H2AX, SMARCB1,
ZFTRAF1, TPGS1, NOP53, FITM1, SAMD11, COPE, SCNN1D, RAB24, ADAT3, CLPP, CCDC124, NOXA1, ZNF76, AL513523.1, AL513523.2, MRPL4, MRPS26, ZC3H3, SLC22A17, CTB-50L17.10, CPSF1, CNOT3, CDC34, ULK1, WBP1,
MRPL43, CC2D1A, PABPN1, NAA38, CSNK2B, REPIN1, ACD, ECI1, C8orf82, FUZ, TAFAZZIN, AKAP17A, OBSL1, AIP, TSSC4, SLC33A2, MIF, PALM, FO538757.1, SHARPIN, DGCR6L, RAB40C, CCDC22, RPP21, TAF10,
HOXD9, NDUFB11, SHC2, TRIM28, CASKIN2, PNPLA2, MBD6, RFXANK, TECR, ADGRL1, SRF, ABHD8, EEFSEC, ZBTB48, HES4, FLOT1, EMD, MIIP, SMARCA4, OTUB1, PCIF1, SPATA2L, NELFA, TSEN54, CUTA,
INPPL1, C20orf96, SARS2, AURKAIP1, SUPT5H, YIPF2, CCHCR1, SP2, FAM174C, KLHL22, FKBP8, DNAJC4, MRPL2, SMARCD3, RPL18, NR2F6, ANKRD24, NPDC1, CD320, RNF187, POLR2I, ENDOG, TUBGCP2, TMEM94, USP11
